Organism: Homo sapiens
Source: Human Phenotype Ontology gene annotations

Genes with this phenotype in their diseases (2):
- DPYS (dihydropyrimidinase): dihydropyrimidinuria (OMIM:222748, 1/2)
- OTC (ornithine transcarbamylase): ornithine carbamoyltransferase deficiency (OMIM:311250, 51/54)

Phenotype: Elevated circulating uracil concentration
Concentration of uracil in the blood circulation is above the normal range.
Identifier: HP:0033139
Parent terms: is a Abnormal circulating pyrimidine concentration
